diffuse scleroderma
Rattus norvegicus, Alliance of Genome Resources disease annotations

A rapid onset form of SYSTEMIC SCLERODERMA with progressive widespread SKIN thickening over the arms, the legs and the trunk, resulting in stiffness and disability.

Identifier: DOID:1580
Synonyms: diffuse cutaneous systemic sclerosis; Diffuse Systemic Sclerosis; sudden onset scleroderma; sudden onset sclerodermas
Parent terms: is a systemic scleroderma
Evidence codes: IEA electronic annotation

Associated genes (22):
- Adipoq (adiponectin, C1Q and collagen domain containing): marker via orthology, IEA based on ADIPOQ (Hsa)
- Agt (angiotensinogen): marker via orthology, IEA based on AGT (Hsa)
- Bank1 (B-cell scaffold protein with ankyrin repeats 1): implicated via orthology, IEA based on BANK1 (Hsa)
- Cav1 (caveolin 1): implicated via orthology, IEA based on CAV1 (Hsa)
- Ctss (cathepsin S): marker via orthology, IEA based on CTSS (Hsa)
- Cxcl6 (C-X-C motif chemokine ligand 6): marker via orthology, IEA based on CXCL5 (Hsa)
- Fcgr2a (Fc gamma receptor 2A): implicated via orthology, IEA based on FCGR2A (Hsa)
- Fcgr2al1 (Fc gamma receptor 2A like 1): implicated via orthology, IEA based on FCGR2A (Hsa)
- Il10 (interleukin 10): marker via orthology, IEA based on IL10 (Hsa)
- Il13 (interleukin 13): implicated via orthology, IEA based on IL13 (Hsa)
- Il17f (interleukin 17F): marker via orthology, IEA based on IL17F (Hsa)
- Il25 (interleukin 25): marker via orthology, IEA based on IL25 (Hsa)
- Il6 (interleukin 6): marker via orthology, IEA based on IL6 (Hsa)
- Irak1 (interleukin-1 receptor-associated kinase 1): implicated via orthology, IEA based on IRAK1 (Hsa)
- Kdr (kinase insert domain receptor): marker via orthology, IEA based on KDR (Hsa)
- RT1-Ba (RT1 class II, locus Ba): implicated via orthology, IEA based on HLA-DQA1 (Hsa)
- Stat4 (signal transducer and activator of transcription 4): implicated via orthology, IEA based on STAT4 (Hsa)
- Tap1 (transporter 1, ATP binding cassette subfamily B member): implicated via orthology, IEA based on TAP1 (Hsa)
- Tap2 (transporter 2, ATP binding cassette subfamily B member): implicated via orthology, IEA based on TAP2 (Hsa)
- Tlr2 (toll-like receptor 2): implicated via orthology, IEA based on TLR2 (Hsa)
- Top2a (DNA topoisomerase II alpha): implicated via orthology, IEA based on TOP2A (Hsa)
- Wrn (WRN RecQ like helicase): implicated via orthology, IEA based on WRN (Hsa)
